Opioid Abuse
Homo sapiens, Harmonizome dataset DisGeNET Gene-Disease Associations

A substance abuse that involves the recurring use of opioid drugs despite negative consequences. (Human Disease Ontology, DOID_11206)

Link: https://www.disgenet.org/browser/0/1/0/C0029095
Set type: disease
Association: gene-disease associations curated from genetic association studies
Measurement: genetic association by data aggregation from genome-wide association and other genetic association studies

Genes (15):
BMPER, C9, CES1, DRD1, GHSR, HCRT, IL4, NAV3, OPRM1, PENK, RGS10, RGS2, RGS4, TLR4, TTC9
